Organism: Homo sapiens
Source: Harmonizome dataset InterPro Predicted Protein Domain Annotations
Set type: protein domain
Association: protein-protein domain associations by sequence similarity to domain signatures
Measurement: association by computational motif search

Genes (17):
- CPA1 (carboxypeptidase A1)
- CPA2 (carboxypeptidase A2)
- CPA3 (carboxypeptidase A3)
- CPA4 (carboxypeptidase A4)
- CPA5 (carboxypeptidase A5)
- CPA6 (carboxypeptidase A6)
- CPB1 (carboxypeptidase B1)
- CPB2 (carboxypeptidase B2)
- FURIN (furin, paired basic amino acid cleaving enzyme)
- PCSK1 (proprotein convertase subtilisin/kexin type 1)
- PCSK2 (proprotein convertase subtilisin/kexin type 2)
- PCSK4 (proprotein convertase subtilisin/kexin type 4)
- PCSK5 (proprotein convertase subtilisin/kexin type 5)
- PCSK6 (proprotein convertase subtilisin/kexin type 6)
- PCSK7 (proprotein convertase subtilisin/kexin type 7)
- PCSK9 (proprotein convertase subtilisin/kexin type 9)
- TPP1 (tripeptidyl peptidase 1)

Gene set: Proteinase inhibitor, propeptide
Link: https://www.ebi.ac.uk/interpro/entry/IPR009020
